Organism: Homo sapiens
Source: ChEA3, ARCHS4 co-expression library
Content: the 300 genes whose expression follows the factor's most closely across public RNA-seq samples

Co-expressed genes (300):
TCF7, IKZF1, AKNA, ARHGEF1, SUN2, WIPF1, GVINP1, CARD11, TMC8, KLF13, CYTH1, JADE2, ARHGAP30, ZAP70, RASGRP2, ARHGAP45, PTPRC, SLFN5, CD247, STK10, GIMAP6, FCMR, ITGAL, CARMIL2, CD7,
CCDC88C, IL7R, PIK3CD, RASAL3, NLRC3, RBL2, MLLT6, GIMAP8, BTN3A1, RASA3, GIMAP1-GIMAP5, CD28, TPT1, DOCK8, LEF1, KLF2, ATM, CD3E, ITK, CORO1A, STAT6, TXNIP, RASSF5, TMC6, EVL,
HLA-A, CSK, DOCK2, FAM78A, PSD4, SPOCK2, GRK2, FMNL1, MSN, SEMA4D, TAP2, IL16, NLRC5, STAT5B, RASGRP1, LBH, TRANK1, FYB1, TBC1D10C, NOP53, BTN3A3, ISY1-RAB43, HCLS1, ACAP1, P2RY8,
PBXIP1, ATP8B2, RAB43, RIPOR2, LIMD2, EEIG1, HLA-B, WDR82, MBNL1, IL4R, CYLD, CD6, CCDC88B, LCP2, TRAF3IP3, ADCY7, GIMAP4, CDKN1B, LCP1, GIMAP1, PACS1, FGD3, RASSF3, BCL2, KDM2A,
DOCK10, ARHGAP4, CD48, CD37, RAC2, DEF6, TGFBR2, NLRP1, SMAP2, CHMP7, IFI16, MCL1, SEPTIN9, GPSM3, SSH2, LNPEP, MYO1G, IL10RA, ITPKB, TMEM63A, IL2RB, ADGRE5, STK4, CCDC69, ERAP1,
PPP1R16B, FLI1, ARHGEF18, TLE5, DENND1C, GRK6, S1PR4, SMCR8, CYTIP, TNFRSF14, FNBP1, SIPA1, HLA-E, ITGA4, APOL3, PPP1R18, TAP1, SASH3, ANXA6, SMCHD1, RCSD1, ATP2A3, EML3, ERAP2, MDFIC,
PGGHG, PDE7A, SH3BP1, GMIP, ABHD17A, MAP3K3, SF1, KDM7A, LENG8, ATP11B, EPB41, WAS, PLEKHA2, DOCK11, FAM107B, SPATA13, GPR174, CD53, PAG1, ARHGAP25, EVI2B, FYN, PLCB2, CD5, HDAC7,
FAM53B, MYH9, BCL11B, RNF213, MOB3A, DENND2D, NBEAL2, RAPGEF1, PCED1B, EMB, SELL, SLC7A6, CDC42SE1, TRIM22, MAP3K1, ABCA7, RNF44, MSL3, ACTR2, LDLRAP1, RNF166, CHD3, SORL1, STK38, LFNG,
GNAI2, TLN1, INPP4A, TATDN2, RCAN3, LRCH4, XPO6, TYK2, PBX2, LY75, ELK4, HAPLN3, LSP1, E2F3P1, PTK2B, PTPRJ, GIMAP5, MARF1, CXCR4, PTPN6, PLCG1, NCKAP1L, MGAT4A, PARVG, KHNYN,
SNRK, PPP6R1, PIK3IP1, ELF4, GRAP, PTPRCAP, ARAP1, APBB1IP, JAK1, TAGAP, RIN3, DGKA, TGFB1, DDX17, LRRC8C, INPP5D, APOL6, P2RY10, LAPTM5, PPTC7, SEPTIN1, TRAPPC10, PDE3B, EHBP1L1, ARRDC2,
SLAMF6, ITGB2, MYO9B, RBM38, ARHGEF3, RGS14, ICAM3, JAML, BCL9L, MAP4K1, SLC12A6, GBP2, STAT1, TBC1D2B, HIVEP2, NFATC2, CTDSP2, ARRB2, ZNF831, CYTH4, DENND4B, CRTC2, ATP10A, KIAA0040, NUP210,
CYFIP2, SBNO2, PRKCH, IQGAP1, EFHD2, PLCL2, VAV1, LAT, CDC25B, CCND3, DGKD, MBD2, PKN1, SETD1B, ARHGAP27, CAMK4, UBALD2, GPRIN3, IL6R, GRAPL, IRF2, PRKD2, CARD8, PSTPIP1, PREX1

Transcription factor: ETS1 (ETS proto-oncogene 1, transcription factor)
